coronary vasculature development
Homo sapiens, Gene Ontology annotations

The process whose specific outcome is the progression of the blood vessels of the heart over time, from its formation to the mature structure.

Identifier: GO:0060976
Synonyms: cardiac blood vessel development; cardiac vasculature development; coronary blood vessel development; heart blood vessel development; heart vasculature development
Parent terms: is a blood vessel development; part of heart development
Child terms with annotated genes: cardiac vascular smooth muscle cell differentiation (5); coronary vasculature morphogenesis (12)
Aspect: biological process
Evidence codes: IBA biological aspect of ancestor; IEA electronic annotation; ISS sequence or structural similarity

Genes annotated directly (5):
- APLN (apelin): involved in, ISS; IEA
- APELA (apelin receptor early endogenous ligand): involved in, ISS
- GPC3 (glypican 3): involved in, ISS
- APLNR (apelin receptor): involved in, ISS; ISS (occurs in cardiac ventricle); IEA
- BMP4 (bone morphogenetic protein 4): involved in, ISS (occurs in smooth muscle tissue); IEA

Genes annotated directly: involved in, IBA (4):
CFC1B CFC1 CRIPTO3 CRIPTO

Further genes annotated to more specific terms (15):
TGFBR3 MYOCD MIR1-1 PDGFRB LRP2 VEGFA NOTCH1 GATA6 SPRED1 MESP1 TBX1 TGFBR1 NRP1 TBX5 FGF2
